# photoreceptor R7 precursor cell

Organism: Drosophila melanogaster
Source: Alliance of Genome Resources curated wild-type expression

Immature neuron of the eye disc that will develop into a photoreceptor cell R7 of the adult eye. It forms during the second mitotic wave and joins the precursor cells of the five-cell ommatidial precursor cluster to form the eight-cell ommatidial precursor cluster.

Genes expressed here (4):
- pnt (pointed): (third instar larval stage, in situ reporter) PMID:33253156
- salm (spalt major): (third instar larval stage, in situ reporter) PMID:26952983; (prepupal stage, in situ reporter) PMID:26952983; 1 more
- seq (sequoia): (third instar larval stage, immunohistochemistry) PMID:26987017
- sev (sevenless): (third instar larval stage, in situ reporter) PMID:26987017

Identifier: FBbt:00048009
Parent terms: is a eye photoreceptor precursor cell
